Organism: Homo sapiens
Source: Gene Ontology annotations
Aspect: biological process
Evidence codes: IBA biological aspect of ancestor; IDA direct assay; IEA electronic annotation

Genes annotated directly (4):
- GNAS (GNAS complex locus): involved in, IDA PMID:32698187
- GPBAR1: involved in, IDA PMID:12419312; IDA PMID:12524422; IDA PMID:32698187; IDA PMID:32747649; 2 more
- MRGPRE (MAS related GPR family member E): involved in, IDA PMID:40446798; IEA
- MRGPRX4 (MAS related GPR family member X4): involved in, IEA

GO term: adenylate cyclase-activating G protein-coupled bile acid receptor signaling pathway
An adenylate cyclase-activating G protein-coupled receptor signaling pathway initiated by a ligand binding to a bile acid receptor on the surface of the target cell, and ending with the regulation of a downstream cellular process.
Identifier: GO:0038184
Parent terms: is a cell surface receptor signaling pathway; is a adenylate cyclase-activating G protein-coupled receptor signaling pathway; is a bile acid signaling pathway
